Gene-disease associations from all sources, text mining included, DisGeNET
Organism: Homo sapiens

Stage IV Pancreatic Cancer AJCC v8: TYMS
Stage IV Prostate Cancer AJCC v7: CAT, GPX1, OGG1, SOD2
Stage IV Prostate Cancer AJCC v8: CAT, GPX1, OGG1, SOD2
Stage IV Prostate Carcinoma: CAT, GPX1, OGG1, SOD2
Stage IV Rectal Cancer AJCC v7: CEACAM5
Stage IV Rectal Cancer AJCC v8: CEACAM5
Stage IV Rectal Carcinoma: CEACAM5, FLT1, PIK3CA, TUBB3
Stage IV Renal Cell Cancer: IL2, CSF2, CD86, FBXO11
Stage IV Renal Cell Cancer AJCC v7: CSF2, IL2, CD86
Stage IV Renal Cell Cancer AJCC v8: CSF2
Stage IV Thymoma AJCC v8: GAPDH, DAP3, VNN2
Stage IV Uterine Corpus Cancer AJCC v6: CTLA4, CD274
Staggering gait: CACNA1A, CD48, FGF2
Stahl ear: SALL1, SLC16A2
Stammering: CNTNAP2
Stapes ankylosis: GJB2, POU3F4, NOG, GJB6
Stapes fixation: POU3F4, CD46, NOG
Staphylococcal Food Poisoning: SEA, SEC14L2, SFTPA1
Staphylococcal Pneumonia: FN1, EGFR, STAT3, TNFRSF1A
Staphylococcal abscess: FN1
Staphylococcal osteomyelitis: CCL2
Staphylococcal sepsis: CXCL8, IL10, TLR4, TNFRSF1A
Staphylococcus aureus abscess: LOX
Staphylococcus aureus endocarditis: CXCL8
Staphylococcus epidermidis infection: PAEP, PREP, PTPN22
Staphyloma posticum: HADHA, RPGR, BEST1, MYP2
Stargardt disease 3: ELOVL4, ABCA4, IMPG1, RPE
Stargardt disease 4: PROM1, ABCA4, ELOVL4
Staring: TPT1
Startle epilepsy: IL1RAPL1
Static encephalopathy: LIAS, WDR45, COX20
Status Epilepticus, Alcohol Withdrawal-Induced: SLC29A1
Status cribrosum: HTRA1
Steatocystoma multiplex: KRT17, KRT6B, APOB
Steatocystomas: VIM, KRT20, C17orf97
Steep acetabular roof: FGFR2, CENPJ
Steep mandibular plane angle: FLNA
Steinfeld Syndrome: CDON
Stellate iris: PRR12
Stem Cell Factor Measurement: F5, NRG1, SERPINE2, FUT10
